Organism: Homo sapiens
Source: Harmonizome dataset GeneSigDB Published Gene Signatures
Set type: PubMedID
Association: gene-PubMedID associations by PubMedID of publication reporting gene signature
Measurement: association by data aggregation

Genes (13):
APEH, BCAT1, DNMT3B, DNMT3L, DPPA4, GAL, JARID2, MT1F, MT1H, MT2A, NANOG, POU5F1, VSNL1

Set: 15994931-Table4a
Study: PMID:15994931
Link: http://genesigdb.org/genesigdb/signaturedetail.jsp?signatureId=15994931-Table4a
